secretory granule membrane (GO:0030667)
Mus musculus, miEAA, GO Annotations indirect mature

microRNAs (48):
- mmu-miR-511-3p
- mmu-miR-804
- mmu-miR-3109-3p
- mmu-miR-5127
- mmu-miR-377-3p
- mmu-miR-124-3p
- mmu-miR-190a-5p
- mmu-miR-15a-5p
- mmu-miR-34b-5p
- mmu-miR-3076-5p
- mmu-miR-340-5p
- mmu-miR-466m-3p
- mmu-miR-34c-5p
- mmu-miR-5125
- mmu-miR-343
- mmu-miR-329-3p
- mmu-miR-27a-3p
- mmu-miR-466n-3p
- mmu-miR-758-3p
- mmu-miR-24-3p
- mmu-miR-425-5p
- mmu-miR-1191a
- mmu-miR-291a-5p
- mmu-miR-3110-5p
- mmu-miR-466i-3p
- mmu-miR-466q
- mmu-miR-150-5p
- mmu-miR-223-3p
- mmu-miR-1298-5p
- mmu-miR-3470b
- mmu-miR-466o-3p
- mmu-miR-17-5p
- mmu-miR-7a-5p
- mmu-miR-692
- mmu-miR-741-3p
- mmu-miR-705
- mmu-miR-3087-3p
- mmu-miR-362-3p
- mmu-miR-466f-3p
- mmu-miR-1199-5p
- mmu-miR-181a-5p
- mmu-miR-149-5p
- mmu-miR-292a-5p
- mmu-miR-712-5p
- mmu-miR-362-5p
- mmu-miR-291b-5p
- mmu-miR-290a-5p
- mmu-miR-205-5p
